# PMC8989945-10434 2021 11135 MOESM3 ESM.xlsx-ALL MET summary-ALL MET Summary MET

Organism: Homo sapiens
Source: Enrichr library Rummagene kinases
Set type: gene sets mined from supplementary tables of open-access papers
Resource: https://rummagene.com/

Genes (182):
ATP11A, HIRA, ANKRD40, THEMIS2, TET3, RPS26, G3BP1, PCNT, OR5AU1, METTL4, DHRS9, ARHGEF9, SERPINA7, GET1, LAS1L, RAB8A, CAMSAP2, TRAPPC8, CREB1, PRAG1, TARDBP, FAM193A, TICAM2, BOD1L2, RP1L1,
SPTBN2, VCPIP1, CABYR, KMT2B, NR4A2, EIF2AK4, ITGB1BP2, TASOR, MUC3A, TM4SF4, THEM4, MAP1B, ANXA6, MUC5B, MAPK1IP1L, RUSC2, NRDC, ZMAT2, SAP130, CDKL4, VPS13D, TMOD2, CPVL, AGO4, JAK2,
ZEB1, EPHA5, IFFO1, SLC12A6, PIK3CA, IMMT, LMOD1, VPS13C, GTF3C4, UGGT1, PKHD1L1, ATP13A5, ABCA13, CSPP1, WASF2, SLF2, ZNF638, RNF213, SP2, PUM3, GAB1, PRUNE1, TNIK, CD44, MLIP,
ZYX, GGA3, POGZ, TMEM184C, NIF3L1, ZNF511, GLB1, SPTAN1, ZBTB3, PYGL, PCNX1, WAS, ARID1A, JMJD1C, CCAR1, IGF1R, FUS, SKIC3, RBPJ, SNRK, SIRPD, CMPK2, MDN1, BPTF, P2RY14,
IKBKB, HECTD4, HIVEP1, PRDM1, MAML3, PDCD11, ALMS1, CCDC88C, NCOR1, MAN1A2, ZNF532, TMEM131, TET2, CNOT6, DMXL1, DYRK1A, HERC1, RAD23B, CERS5, LIN7C, INTS7, STIM1, PDPR, GMIP, LYPD5,
DENND4A, TBC1D20, LRTM3, AKAP13, SHKBP1, QSER1, SSH2, BCOR, TTC12, CYFIP2, PTPRF, PCF11, TUFM, MUC3B, RBM10, OFD1, FIGNL1, ARAP2, PRMT2, DSTYK, BOD1, LRRC25, PSMB7, NPAT, MMADHC,
DRC4, VRK3, ZNF445, HIVEP2, ZNF292, LRRK2, TMEM59, ANKRD50, HTATSF1, MLLT3, PTHLH, VAV1, ABCB6, CNKSR1, GTPBP1, TLE3, KIAA0040, GTPBP2, ARHGAP25, SLTM, DOK5, MTRR, FMN1, TEP1, AHNAK,
ARID2, ANKRD12, RPS26P11, SMC3, OGA, ATM, NLRP3

Study: PMC8989945
